DDRGK1 (Homo sapiens): relations recorded in curated interaction databases (part 2 of 2)

DDRGK1 interacts with NOP56 (BioGRID) [PMID 32160526, 32807901]; NOP58 (BioGRID) [PMID 32160526, 32807901]; NOP9 (BioGRID) [PMID 32807901]; NOSIP (BioGRID) [PMID 32807901]; NOX5 (IntAct/BioGRID) [PMID 28514442]; NPEPPS (BioGRID) [PMID 32807901]; NPM1 (BioGRID) [PMID 32160526, 32807901]; NPM3 (BioGRID) [PMID 32807901]; NR2F2 (BioGRID) [PMID 32807901]; NRAS (IntAct/BioGRID) [PMID 30194290]; NSA2 (BioGRID) [PMID 32807901]; NSUN2 (BioGRID) [PMID 32807901]; NSUN5 (BioGRID) [PMID 32807901]; NTHL1 (BioGRID) [PMID 32807901]; NTPCR (BioGRID) [PMID 32807901]; NTRK3 (IntAct/BioGRID) [PMID 35384245]; NUDT10 (BioGRID) [PMID 32807901]; NUDT21 (BioGRID) [PMID 32807901]; NUFIP1 (BioGRID) [PMID 32807901]; NUMBL (BioGRID) [PMID 32807901]; NUP155 (BioGRID) [PMID 34079125]; NUP205 (BioGRID) [PMID 32807901]; NUP42 (BioGRID) [PMID 32807901]; NUSAP1 (BioGRID) [PMID 32807901]; NVL (BioGRID) [PMID 32807901].
DDRGK1 interacts with ODR4 (BioGRID) [PMID 32807901, 33961781]; OPA3 (BioGRID) [PMID 32807901]; OSBPL8 (BioGRID) [PMID 32807901]; OTULINL (BioGRID) [PMID 31056421]; PA2G4 (BioGRID) [PMID 32807901]; PABPC1 (BioGRID) [PMID 32160526, 32807901]; PABPC4 (BioGRID) [PMID 32807901]; PACC1 (IntAct/BioGRID) [PMID 28514442]; PAICS (BioGRID) [PMID 32807901]; PAIP1 (BioGRID) [PMID 32807901]; PAK1IP1 (BioGRID) [PMID 32807901]; PANX1 (BioGRID) [PMID 34079125]; PARK7 (BioGRID) [PMID 32807901]; PARP1 (BioGRID) [PMID 32807901]; PARS2 (BioGRID) [PMID 32807901]; PATZ1 (BioGRID) [PMID 32807901]; PAXBP1 (BioGRID) [PMID 32807901]; PCBP1 (BioGRID) [PMID 32807901]; PCBP2 (BioGRID) [PMID 32807901]; PCBP3 (BioGRID) [PMID 32807901]; PCID2 (BioGRID) [PMID 32807901]; PCM1 (BioGRID) [PMID 35384245]; PCMT1 (BioGRID) [PMID 32807901]; PCNA (BioGRID) [PMID 32807901]; PDCD11 (BioGRID) [PMID 32807901].
DDRGK1 interacts with PDGFRB (IntAct/BioGRID) [PMID 35384245]; PDIA6 (BioGRID) [PMID 32807901]; PDS5A (BioGRID) [PMID 32807901]; PDS5B (BioGRID) [PMID 32807901]; PELP1 (BioGRID) [PMID 32807901]; PES1 (BioGRID) [PMID 32807901]; PFDN2 (BioGRID) [PMID 32807901]; PFKL (BioGRID) [PMID 32807901]; PFN1 (BioGRID) [PMID 32807901]; PGAM4 (BioGRID) [PMID 32807901]; PGAM5 (BioGRID) [PMID 32807901]; PGRMC1 (BioGRID) [PMID 32807901]; PHAX (BioGRID) [PMID 32807901]; PHB1 (BioGRID) [PMID 32807901]; PHB2 (BioGRID) [PMID 32807901]; PHF6 (BioGRID) [PMID 32807901]; PHF8 (BioGRID) [PMID 32807901]; PHGDH (BioGRID) [PMID 32807901]; PIGT (BioGRID) [PMID 32807901]; PIPSL (BioGRID) [PMID 32807901]; PKM (BioGRID) [PMID 32807901]; PLEK2 (BioGRID) [PMID 35831314]; PLG (BioGRID) [PMID 32807901]; PLGRKT (IntAct) [PMID 29568061]; PLRG1 (BioGRID) [PMID 32807901].
DDRGK1 interacts with PLS1 (IntAct/BioGRID) [PMID 26186194, 28514442, 33961781]; PNMA8A (BioGRID) [PMID 32807901]; PNO1 (BioGRID) [PMID 32160526]; POLDIP3 (BioGRID) [PMID 32807901]; POLR1A (BioGRID) [PMID 32807901]; POLR1E (BioGRID) [PMID 32807901]; POLR1G (BioGRID) [PMID 32807901]; POLR2H (BioGRID) [PMID 32807901]; POLRMT (BioGRID) [PMID 32807901]; POP1 (BioGRID) [PMID 32807901]; POP4 (BioGRID) [PMID 32807901]; POP5 (BioGRID) [PMID 32807901]; POP7 (BioGRID) [PMID 32807901]; POTEI (BioGRID) [PMID 32807901]; PPAN (BioGRID) [PMID 32807901]; PPIA (BioGRID) [PMID 32807901]; PPIH (BioGRID) [PMID 32807901]; PPIL4 (BioGRID) [PMID 32807901]; PPM1B (BioGRID) [PMID 32807901]; PPP1CB (BioGRID) [PMID 32807901]; PPP1CC (BioGRID) [PMID 32807901]; PPP2R1A (BioGRID) [PMID 32807901]; PPP2R2B (BioGRID) [PMID 32807901]; PPP2R5B (BioGRID) [PMID 32807901]; PPP2R5D (BioGRID) [PMID 32807901].
DDRGK1 interacts with PPP6C (BioGRID) [PMID 32807901]; PPP6R3 (BioGRID) [PMID 32807901]; PRAF2 (BioGRID) [PMID 32807901]; PRC1 (BioGRID) [PMID 32807901]; PRDX1 (BioGRID) [PMID 32807901]; PRDX2 (BioGRID) [PMID 32807901]; PRDX3 (BioGRID) [PMID 32807901]; PRDX4 (BioGRID) [PMID 32807901]; PRDX6 (BioGRID) [PMID 32807901]; PREB (BioGRID) [PMID 32807901]; PRKACA (BioGRID) [PMID 33957083]; PRKCI (BioGRID) [PMID 32807901]; PRKDC (BioGRID) [PMID 32807901]; PRKRA (BioGRID) [PMID 32807901]; PRMT5 (BioGRID) [PMID 32807901]; PRP4K (BioGRID) [PMID 32807901]; PRPF19 (BioGRID) [PMID 32807901]; PRPF3 (BioGRID) [PMID 32807901]; PRPF31 (BioGRID) [PMID 32807901]; PRPF38B (BioGRID) [PMID 32807901]; PRPF4 (BioGRID) [PMID 32807901]; PRPF40A (BioGRID) [PMID 32807901]; PRPF6 (BioGRID) [PMID 32807901]; PRPF8 (BioGRID) [PMID 32807901]; PRPS1 (BioGRID) [PMID 32807901].
DDRGK1 interacts with PRRC2C (BioGRID) [PMID 32807901]; PSIP1 (BioGRID) [PMID 32807901]; PSMA2 (BioGRID) [PMID 32807901]; PSMA4 (BioGRID) [PMID 32807901]; PSMA5 (BioGRID) [PMID 32807901]; PSMA6 (BioGRID) [PMID 32807901]; PSMA7 (BioGRID) [PMID 32807901]; PSMB1 (BioGRID) [PMID 32807901]; PSMB3 (BioGRID) [PMID 32807901]; PSMC1 (BioGRID) [PMID 32807901]; PSMC2 (BioGRID) [PMID 32807901]; PSMC4 (BioGRID) [PMID 32807901]; PSMD11 (BioGRID) [PMID 32807901]; PSMD14 (BioGRID) [PMID 32807901]; PSMD2 (BioGRID) [PMID 32807901]; PSMD3 (BioGRID) [PMID 32807901]; PSMD4 (BioGRID) [PMID 32807901]; PSMD6 (BioGRID) [PMID 32807901]; PSMD7 (BioGRID) [PMID 32807901]; PSMD8 (BioGRID) [PMID 32807901]; PTBP1 (BioGRID) [PMID 32807901]; PTCD3 (BioGRID) [PMID 32807901]; PTDSS1 (BioGRID) [PMID 32807901]; PTGES3 (BioGRID) [PMID 32807901]; PTPMT1 (BioGRID) [PMID 32807901].
DDRGK1 interacts with PTPN1 (BioGRID) [PMID 32877691]; PTPRO (BioGRID) [PMID 32807901]; PTRH2 (BioGRID) [PMID 29568061, 32807901]; PUF60 (BioGRID) [PMID 32807901]; PUM3 (BioGRID) [PMID 32807901]; PURA (BioGRID) [PMID 32807901]; PWP1 (BioGRID) [PMID 32807901]; PWP2 (BioGRID) [PMID 32807901]; PXMP2 (BioGRID) [PMID 34079125]; PXN (BioGRID) [PMID 32807901]; PYGB (BioGRID) [PMID 32807901]; QARS1 (BioGRID) [PMID 32807901]; QKI (BioGRID) [PMID 32807901]; QPCTL (BioGRID) [PMID 32807901]; RAB10 (BioGRID) [PMID 32807901]; RAB35 (BioGRID) [PMID 34079125]; RAB3B (BioGRID) [PMID 34079125]; RAB4A (BioGRID) [PMID 34079125]; RAB5A (BioGRID) [PMID 32807901, 34079125]; RAB5C (BioGRID) [PMID 34079125]; RAB7A (BioGRID) [PMID 34432599]; RAB9A (BioGRID) [PMID 34079125]; RAC2 (BioGRID) [PMID 31871319]; RAC3 (BioGRID) [PMID 31871319]; RACGAP1 (BioGRID) [PMID 32807901].
DDRGK1 interacts with RACK1 (BioGRID) [PMID 32807901]; RAD23B (BioGRID) [PMID 32807901]; RAE1 (BioGRID) [PMID 32807901]; RALY (BioGRID) [PMID 32807901]; RAN (BioGRID) [PMID 32807901]; RANBP1 (BioGRID) [PMID 32807901]; RANGAP1 (BioGRID) [PMID 32807901]; RARA (BioGRID) [PMID 32160526, 32807901]; RARS1 (BioGRID) [PMID 32807901]; RARS2 (BioGRID) [PMID 32807901]; RB1CC1 (BioGRID) [PMID 34226595]; RBBP4 (BioGRID) [PMID 32807901]; RBBP7 (BioGRID) [PMID 32807901]; RBFOX3 (BioGRID) [PMID 32807901]; RBM10 (BioGRID) [PMID 32807901]; RBM14 (BioGRID) [PMID 32807901]; RBM15 (BioGRID) [PMID 32807901]; RBM17 (BioGRID) [PMID 32807901]; RBM25 (BioGRID) [PMID 32807901]; RBM26 (BioGRID) [PMID 32807901]; RBM27 (BioGRID) [PMID 32807901]; RBM28 (BioGRID) [PMID 32807901]; RBM3 (BioGRID) [PMID 32807901]; RBM34 (BioGRID) [PMID 32807901]; RBM39 (BioGRID) [PMID 32807901].
DDRGK1 interacts with RBM42 (BioGRID) [PMID 32807901]; RBM4B (BioGRID) [PMID 32807901]; RBM5 (BioGRID) [PMID 32807901]; RBM8A (BioGRID) [PMID 32807901]; RBMX (BioGRID) [PMID 32807901]; RBMX2 (BioGRID) [PMID 32807901]; RCC2 (BioGRID) [PMID 32807901]; RCL1 (BioGRID) [PMID 32807901]; RCN2 (BioGRID) [PMID 32160526, 32807901]; REEP5 (BioGRID) [PMID 34079125]; RET (IntAct/BioGRID) [PMID 35384245]; REXO4 (BioGRID) [PMID 32807901]; RFC1 (BioGRID) [PMID 32160526, 32807901]; RFC2 (BioGRID) [PMID 32807901]; RFC3 (BioGRID) [PMID 32807901]; RFC4 (BioGRID) [PMID 32807901]; RFC5 (BioGRID) [PMID 32807901]; RHBDD1 (BioGRID) [PMID 31177093]; RHBDF2 (BioGRID) [PMID 31177093]; RHOA (BioGRID) [PMID 31871319]; RHOC (BioGRID) [PMID 31871319]; RHOD (BioGRID) [PMID 31871319]; RHOG (BioGRID) [PMID 31871319]; RHOT1 (BioGRID) [PMID 32807901]; RHOT2 (BioGRID) [PMID 32877691].
DDRGK1 interacts with RIN3 (IntAct/BioGRID) [PMID 32552912]; RIOX2 (BioGRID) [PMID 32807901]; RMDN3 (BioGRID) [PMID 32877691]; RMND1 (IntAct/BioGRID) [PMID 26186194, 28514442, 33961781]; RND2 (BioGRID) [PMID 31871319]; RNF2 (BioGRID) [PMID 32807901]; RNF4 (BioGRID) [PMID 29180619]; RNGTT (BioGRID) [PMID 32807901]; RNH1 (BioGRID) [PMID 32807901]; RNPS1 (BioGRID) [PMID 32807901]; ROR2 (IntAct/BioGRID) [PMID 35384245]; ROS1 (IntAct/BioGRID) [PMID 35384245]; RPAP1 (BioGRID) [PMID 32807901]; RPF2 (BioGRID) [PMID 32807901]; RPL10 (BioGRID) [PMID 32807901]; RPL10A (BioGRID) [PMID 32160526, 32807901]; RPL11 (BioGRID) [PMID 32807901]; RPL12 (BioGRID) [PMID 32807901]; RPL13 (BioGRID) [PMID 32807901]; RPL13A (BioGRID) [PMID 32807901]; RPL14 (BioGRID) [PMID 32807901]; RPL15 (BioGRID) [PMID 32160526, 32807901]; RPL17 (BioGRID) [PMID 32807901]; RPL18 (BioGRID) [PMID 32807901]; RPL18A (BioGRID) [PMID 32807901].
DDRGK1 interacts with RPL19 (BioGRID) [PMID 32807901]; RPL21 (BioGRID) [PMID 32807901]; RPL22 (BioGRID) [PMID 32807901]; RPL22L1 (BioGRID) [PMID 32160526, 32807901]; RPL23 (BioGRID) [PMID 32807901]; RPL23A (BioGRID) [PMID 32807901]; RPL24 (BioGRID) [PMID 32807901]; RPL26 (IntAct/BioGRID) [PMID 32807901, 37595036]; RPL26L1 (BioGRID) [PMID 32807901]; RPL27 (BioGRID) [PMID 32807901]; RPL27A (BioGRID) [PMID 32807901]; RPL28 (BioGRID) [PMID 32807901]; RPL29 (BioGRID) [PMID 32807901]; RPL3 (BioGRID) [PMID 32807901]; RPL30 (BioGRID) [PMID 32160526, 32807901]; RPL31 (BioGRID) [PMID 32807901]; RPL32 (BioGRID) [PMID 32807901]; RPL34 (BioGRID) [PMID 32807901]; RPL35 (BioGRID) [PMID 32807901]; RPL35A (BioGRID) [PMID 32807901]; RPL36 (BioGRID) [PMID 32807901]; RPL36AL (BioGRID) [PMID 32807901]; RPL37A (BioGRID) [PMID 32807901]; RPL38 (BioGRID) [PMID 32807901]; RPL4 (BioGRID) [PMID 32807901].
DDRGK1 interacts with RPL5 (BioGRID) [PMID 32807901]; RPL6 (BioGRID) [PMID 32807901]; RPL7 (BioGRID) [PMID 32807901]; RPL7A (BioGRID) [PMID 32160526, 32807901]; RPL7L1 (BioGRID) [PMID 32807901]; RPL8 (BioGRID) [PMID 32160526, 32807901]; RPL9 (BioGRID) [PMID 32807901]; RPL9P7 (BioGRID) [PMID 32807901]; RPL9P8 (BioGRID) [PMID 32807901]; RPLP0 (BioGRID) [PMID 32160526, 32807901]; RPLP1 (BioGRID) [PMID 32807901]; RPLP2 (BioGRID) [PMID 32807901]; RPN1 (BioGRID) [PMID 32807901, 34079125]; RPN2 (BioGRID) [PMID 32807901, 34079125]; RPP25 (BioGRID) [PMID 32807901]; RPP25L (BioGRID) [PMID 32807901]; RPP30 (BioGRID) [PMID 32807901]; RPP38 (BioGRID) [PMID 32807901]; RPP40 (BioGRID) [PMID 32807901]; RPS10 (BioGRID) [PMID 32807901]; RPS11 (BioGRID) [PMID 32807901]; RPS12 (BioGRID) [PMID 32807901]; RPS13 (BioGRID) [PMID 32807901]; RPS14 (BioGRID) [PMID 32807901]; RPS15 (BioGRID) [PMID 32807901].
DDRGK1 interacts with RPS15A (BioGRID) [PMID 32807901]; RPS16 (BioGRID) [PMID 32807901]; RPS17 (BioGRID) [PMID 32807901]; RPS18 (BioGRID) [PMID 32807901]; RPS19 (BioGRID) [PMID 32807901]; RPS2 (BioGRID) [PMID 32807901]; RPS20 (BioGRID) [PMID 32807901]; RPS21 (BioGRID) [PMID 32807901]; RPS23 (BioGRID) [PMID 32807901]; RPS24 (BioGRID) [PMID 32807901]; RPS25 (BioGRID) [PMID 32807901]; RPS26 (BioGRID) [PMID 32807901]; RPS27 (BioGRID) [PMID 32807901]; RPS27A (BioGRID) [PMID 32807901]; RPS29 (BioGRID) [PMID 32807901]; RPS3 (BioGRID) [PMID 32807901]; RPS3A (BioGRID) [PMID 32807901]; RPS4X (BioGRID) [PMID 32807901]; RPS5 (BioGRID) [PMID 32807901]; RPS6 (BioGRID) [PMID 32807901]; RPS7 (BioGRID) [PMID 32807901]; RPS8 (BioGRID) [PMID 32807901]; RPS9 (BioGRID) [PMID 32807901]; RPSA (BioGRID) [PMID 32807901]; RRBP1 (BioGRID) [PMID 32807901].
DDRGK1 interacts with RRP1 (BioGRID) [PMID 32160526, 32807901]; RRP12 (BioGRID) [PMID 32160526, 32807901]; RRP15 (BioGRID) [PMID 32807901]; RRP1B (BioGRID) [PMID 32807901]; RRP9 (BioGRID) [PMID 32807901]; RRS1 (BioGRID) [PMID 32807901]; RSBN1 (BioGRID) [PMID 32807901]; RSBN1L (BioGRID) [PMID 32807901]; RSL1D1 (BioGRID) [PMID 32807901]; RTCA (BioGRID) [PMID 32807901]; RTCB (BioGRID) [PMID 32807901]; RTRAF (BioGRID) [PMID 32807901]; RUVBL1 (BioGRID) [PMID 32807901]; SAAL1 (BioGRID) [PMID 32807901]; SACM1L (BioGRID) [PMID 32807901]; SARS2 (BioGRID) [PMID 32807901]; SART1 (BioGRID) [PMID 32807901]; SBF1 (BioGRID) [PMID 32807901]; SCAF8 (BioGRID) [PMID 32807901]; SCYL2 (BioGRID) [PMID 32807901]; SDAD1 (BioGRID) [PMID 32807901]; SDCBP (BioGRID) [PMID 32807901]; SEC22B (BioGRID) [PMID 32807901]; SEC61A1 (BioGRID) [PMID 32807901]; SEC61B (BioGRID) [PMID 32788342, 34079125].
DDRGK1 interacts with SEC62 (BioGRID) [PMID 34079125]; SEC63 (BioGRID) [PMID 32807901, 33957083]; SENP3 (BioGRID) [PMID 32807901]; SERBP1 (BioGRID) [PMID 32807901]; SETSIP (BioGRID) [PMID 32807901]; SF1 (BioGRID) [PMID 32807901]; SF3A1 (BioGRID) [PMID 32807901]; SF3B1 (BioGRID) [PMID 32807901]; SF3B2 (BioGRID) [PMID 32807901]; SF3B3 (BioGRID) [PMID 32807901]; SFPQ (BioGRID) [PMID 32807901]; SFXN4 (BioGRID) [PMID 32807901]; SGPL1 (BioGRID) [PMID 32807901]; SHPRH (BioGRID) [PMID 32807901]; SLC12A3 (BioGRID) [PMID 33961781]; SLC16A1 (BioGRID) [PMID 32807901]; SLC1A5 (BioGRID) [PMID 32807901]; SLC25A1 (BioGRID) [PMID 32807901]; SLC25A10 (BioGRID) [PMID 32807901]; SLC25A11 (BioGRID) [PMID 32807901]; SLC25A13 (BioGRID) [PMID 32807901]; SLC25A18 (BioGRID) [PMID 32807901]; SLC25A3 (BioGRID) [PMID 32807901]; SLC25A4 (BioGRID) [PMID 32807901]; SLC25A46 (BioGRID) [PMID 32877691].
DDRGK1 interacts with SLC25A5 (BioGRID) [PMID 32807901]; SLC25A6 (BioGRID) [PMID 32807901]; SLC3A2 (BioGRID) [PMID 32807901]; SLIRP (BioGRID) [PMID 32807901]; SLX9 (BioGRID) [PMID 32807901]; SMAD4 (BioGRID) [PMID 31932471]; SMARCA1 (BioGRID) [PMID 32807901]; SMC2 (BioGRID) [PMID 32807901]; SMC3 (BioGRID) [PMID 32807901]; SMC4 (BioGRID) [PMID 32807901]; SMCHD1 (BioGRID) [PMID 32807901]; SMN1 (BioGRID) [PMID 32807901]; SMN2 (BioGRID) [PMID 32807901]; SMNDC1 (BioGRID) [PMID 32807901]; SMU1 (BioGRID) [PMID 32807901]; SND1 (BioGRID) [PMID 32807901]; SNRNP200 (BioGRID) [PMID 32807901]; SNRNP70 (BioGRID) [PMID 32807901]; SNRPA (BioGRID) [PMID 32807901]; SNRPA1 (BioGRID) [PMID 32807901]; SNRPB (BioGRID) [PMID 32807901]; SNRPB2 (BioGRID) [PMID 32807901]; SNRPD1 (BioGRID) [PMID 32807901]; SNRPD2 (BioGRID) [PMID 32807901]; SNRPD3 (BioGRID) [PMID 32807901].
DDRGK1 interacts with SNRPE (BioGRID) [PMID 32807901]; SNRPF (BioGRID) [PMID 32807901]; SNRPGP15 (BioGRID) [PMID 32807901]; SNW1 (BioGRID) [PMID 32807901]; SOD1 (BioGRID) [PMID 32807901]; SPATS2 (BioGRID) [PMID 32807901]; SPATS2L (BioGRID) [PMID 32807901]; SPECC1 (BioGRID) [PMID 32807901]; SPOUT1 (BioGRID) [PMID 32807901]; SRBD1 (BioGRID) [PMID 32807901]; SREK1IP1 (BioGRID) [PMID 32160526]; SRGAP3 (BioGRID) [PMID 32807901]; SRP14 (BioGRID) [PMID 32807901]; SRP68 (BioGRID) [PMID 32807901]; SRP72 (BioGRID) [PMID 32807901]; SRP9 (BioGRID) [PMID 32807901]; SRPK1 (BioGRID) [PMID 32807901]; SRPK2 (BioGRID) [PMID 32807901]; SRPRA (IntAct/BioGRID) [PMID 26186194, 28514442, 32807901, 33961781]; SRPRB (IntAct/BioGRID) [PMID 26186194, 28514442, 32807901, 33961781]; SRRM1 (BioGRID) [PMID 32807901]; SRRM2 (BioGRID) [PMID 32807901]; SRSF1 (BioGRID) [PMID 32807901]; SRSF10 (BioGRID) [PMID 32807901]; SRSF11 (BioGRID) [PMID 32807901].
DDRGK1 interacts with SRSF2 (BioGRID) [PMID 32807901]; SRSF3 (BioGRID) [PMID 32807901]; SRSF5 (BioGRID) [PMID 32807901]; SRSF6 (BioGRID) [PMID 32807901]; SRSF7 (BioGRID) [PMID 32807901]; SRSF9 (BioGRID) [PMID 32807901]; SSB (BioGRID) [PMID 32807901]; SSBP1 (BioGRID) [PMID 32807901]; SSR1 (BioGRID) [PMID 32807901, 34079125]; SSR4 (BioGRID) [PMID 32807901]; SSRP1 (BioGRID) [PMID 32807901]; ST7 (BioGRID) [PMID 29395067]; STAU1 (BioGRID) [PMID 32807901]; STAU2 (BioGRID) [PMID 32807901]; STIM1 (BioGRID) [PMID 34079125]; STK26 (BioGRID) [PMID 32807901]; STOML2 (BioGRID) [PMID 32807901]; STRAP (BioGRID) [PMID 32807901]; STRBP (BioGRID) [PMID 32807901]; STT3B (IntAct/BioGRID) [PMID 32807901, 35384245]; STX4 (BioGRID) [PMID 34079125]; STX6 (BioGRID) [PMID 34079125]; STX7 (BioGRID) [PMID 34079125]; SUB1 (BioGRID) [PMID 32807901]; SUPT16H (BioGRID) [PMID 32807901].
DDRGK1 interacts with SURF4 (BioGRID) [PMID 32807901]; SYNCRIP (BioGRID) [PMID 32807901]; SYNE3 (BioGRID) [PMID 34079125]; SYVN1 (BioGRID) [PMID 31056421]; TARDBP (BioGRID) [PMID 32807901]; TARS2 (BioGRID) [PMID 32807901]; TARS3 (BioGRID) [PMID 32807901]; TBL2 (BioGRID) [PMID 32807901]; TBL3 (BioGRID) [PMID 32807901]; TBRG4 (BioGRID) [PMID 32807901]; TCF25 (BioGRID) [PMID 32807901]; TCOF1 (BioGRID) [PMID 32807901]; TCP1 (BioGRID) [PMID 32807901]; TCTN2 (IntAct/BioGRID) [PMID 26638075]; TECR (BioGRID) [PMID 32807901]; TEFM (BioGRID) [PMID 32807901]; TERF2 (BioGRID) [PMID 32807901]; TEX10 (BioGRID) [PMID 32160526, 32807901]; TFAM (BioGRID) [PMID 32807901]; TFB1M (BioGRID) [PMID 32807901]; TFIP11 (BioGRID) [PMID 32807901]; TFRC (BioGRID) [PMID 34709727]; THAP11 (BioGRID) [PMID 32807901]; THEM6 (BioGRID) [PMID 32807901]; THOC2 (BioGRID) [PMID 32807901].
DDRGK1 interacts with THRAP3 (BioGRID) [PMID 32807901]; TIMM13 (BioGRID) [PMID 32807901]; TIMM23B (BioGRID) [PMID 32807901]; TIMM44 (BioGRID) [PMID 32807901]; TIMMDC1 (BioGRID) [PMID 32807901]; TJP2 (BioGRID) [PMID 32807901]; TLR5 (IntAct/BioGRID) [PMID 28514442]; TMA16 (BioGRID) [PMID 32807901]; TMCO1 (BioGRID) [PMID 32807901]; TMED1 (BioGRID) [PMID 32807901, 33961781]; TMED10 (BioGRID) [PMID 32807901, 35271311]; TMED2 (BioGRID) [PMID 32807901]; TMED5 (BioGRID) [PMID 33961781]; TMED9 (BioGRID) [PMID 32807901]; TMEM11 (BioGRID) [PMID 32807901]; TMEM160 (BioGRID) [PMID 32807901]; TMEM17 (IntAct/BioGRID) [PMID 26638075]; TMEM216 (IntAct/BioGRID) [PMID 26638075]; TMEM33 (BioGRID) [PMID 32807901]; TMEM43 (BioGRID) [PMID 32807901]; TMPO (BioGRID) [PMID 32807901, 34079125]; TMPRSS11B (BioGRID) [PMID 34709727]; TMPRSS2 (BioGRID) [PMID 34709727]; TMT1A (BioGRID) [PMID 34079125]; TNFRSF10A (IntAct/BioGRID) [PMID 28514442].
DDRGK1 interacts with TNFSF9 (BioGRID) [PMID 32807901]; TNPO1 (BioGRID) [PMID 32807901]; TNPO3 (BioGRID) [PMID 32807901]; TOE1 (BioGRID) [PMID 32807901]; TOMM20 (BioGRID) [PMID 32807901]; TOMM22 (BioGRID) [PMID 32807901]; TOMM40 (BioGRID) [PMID 32807901]; TOP1 (BioGRID) [PMID 32807901]; TOP2A (BioGRID) [PMID 32807901]; TOP3B (BioGRID) [PMID 32807901]; TP53 (BioGRID) [PMID 32807901]; TPI1 (BioGRID) [PMID 32807901]; TRA2A (BioGRID) [PMID 32807901]; TRA2B (BioGRID) [PMID 32807901]; TRIM21 (BioGRID) [PMID 32807901]; TRIM25 (BioGRID) [PMID 32807901]; TRIM26 (IntAct/BioGRID) [PMID 26186194, 28514442, 32807901, 33961781]; TRIM28 (BioGRID) [PMID 32807901]; TRIM67 (BioGRID) [PMID 36215168]; TRIP12 (BioGRID) [PMID 32807901]; TRIP13 (BioGRID) [PMID 32807901]; TRIP4 (BioGRID) [PMID 32807901]; TRMT10C (BioGRID) [PMID 32807901]; TRMT1L (BioGRID) [PMID 32807901]; TRMT2A (BioGRID) [PMID 32807901].
DDRGK1 interacts with TSR1 (BioGRID) [PMID 32807901]; TTC27 (BioGRID) [PMID 32807901]; TUBA1A (BioGRID) [PMID 32807901]; TUBA1B (BioGRID) [PMID 32807901]; TUBA1C (BioGRID) [PMID 32807901]; TUBB (BioGRID) [PMID 32807901]; TUBB2A (BioGRID) [PMID 32807901]; TUBB4A (BioGRID) [PMID 32807901]; TUBB4B (BioGRID) [PMID 32807901]; TUBG1 (BioGRID) [PMID 32160526]; TUFM (BioGRID) [PMID 32807901]; TXN (BioGRID) [PMID 32807901]; TXNDC12 (BioGRID) [PMID 32807901]; TYRO3 (BioGRID) [PMID 35384245]; U2AF1 (BioGRID) [PMID 32807901]; U2AF2 (BioGRID) [PMID 32807901]; U2SURP (BioGRID) [PMID 32807901]; UBR4 (BioGRID) [PMID 32807901]; UBTF (BioGRID) [PMID 32807901]; UFC1 (IntAct/BioGRID) [PMID 26186194, 28514442, 32807901, 33961781, 37595036]; UFL1 (IntAct/BioGRID) [PMID 26186194, 28514442, 32160526, 32545848, 32807901, 33961781 and 1 more]; UFM1 (IntAct/BioGRID) [PMID 32807901, 37595036]; UFSP2 (BioGRID) [PMID 33961781]; UMPS (BioGRID) [PMID 32807901]; UNC5CL (IntAct/BioGRID) [PMID 28514442].
DDRGK1 interacts with UPF1 (BioGRID) [PMID 32807901]; UPF3B (BioGRID) [PMID 32807901]; UQCR10 (BioGRID) [PMID 32807901]; UQCRC2 (BioGRID) [PMID 32807901]; UQCRFS1P1 (BioGRID) [PMID 32807901]; UQCRQ (BioGRID) [PMID 32807901]; USP10 (BioGRID) [PMID 32160526, 32807901]; USP39 (BioGRID) [PMID 32807901]; USP7 (BioGRID) [PMID 32807901]; USP9X (BioGRID) [PMID 32807901]; UTP15 (BioGRID) [PMID 32807901]; UTP18 (BioGRID) [PMID 32807901]; UTP20 (BioGRID) [PMID 32807901]; VAC14 (BioGRID) [PMID 32807901]; VDAC1 (BioGRID) [PMID 32807901]; VDAC2 (BioGRID) [PMID 32807901]; VDAC3 (BioGRID) [PMID 32807901]; VIM (BioGRID) [PMID 32807901]; VIRMA (BioGRID) [PMID 29507755]; VRK2 (BioGRID) [PMID 32807901]; VTN (BioGRID) [PMID 32807901]; WDR11 (BioGRID) [PMID 32807901]; WDR12 (BioGRID) [PMID 32807901]; WDR18 (BioGRID) [PMID 32807901]; WDR3 (BioGRID) [PMID 32807901].
DDRGK1 interacts with WDR36 (BioGRID) [PMID 32807901]; WDR43 (BioGRID) [PMID 32807901]; WDR48 (BioGRID) [PMID 32807901]; WDR5 (BioGRID) [PMID 32807901, 33022573]; WDR6 (BioGRID) [PMID 32807901]; WDR76 (BioGRID) [PMID 32807901]; WDR77 (BioGRID) [PMID 32807901]; XAB2 (BioGRID) [PMID 32807901]; XPO1 (BioGRID) [PMID 32807901]; XPO5 (BioGRID) [PMID 32807901]; XPOT (BioGRID) [PMID 32807901]; XRCC5 (BioGRID) [PMID 32807901]; XRCC6 (BioGRID) [PMID 32807901]; XRN2 (BioGRID) [PMID 32807901]; YARS2 (BioGRID) [PMID 22939629]; YBX1 (BioGRID) [PMID 32807901]; YBX3 (BioGRID) [PMID 32807901]; YME1L1 (BioGRID) [PMID 32807901]; YTHDC2 (BioGRID) [PMID 32807901]; YTHDF2 (BioGRID) [PMID 32807901]; YWHAE (BioGRID) [PMID 32807901]; YWHAQ (BioGRID) [PMID 32807901]; YWHAZ (BioGRID) [PMID 32807901]; ZC3H11A (BioGRID) [PMID 32807901]; ZC3H15 (BioGRID) [PMID 32807901].
DDRGK1 interacts with ZC3H7A (BioGRID) [PMID 32807901]; ZC3HAV1 (BioGRID) [PMID 32807901]; ZCCHC3 (BioGRID) [PMID 32807901]; ZFC3H1 (BioGRID) [PMID 32807901]; ZFR (BioGRID) [PMID 32807901]; ZNF207 (BioGRID) [PMID 32807901]; ZNF22 (BioGRID) [PMID 32807901]; ZNF277 (BioGRID) [PMID 32807901]; ZNF488 (BioGRID) [PMID 32807901]; ZNF512 (BioGRID) [PMID 32807901]; ZNF574 (BioGRID) [PMID 32807901]; ZNF622 (BioGRID) [PMID 32807901]; ZNF629 (BioGRID) [PMID 32807901]; ZNF768 (BioGRID) [PMID 32807901]; ZNF787 (BioGRID) [PMID 32807901]; ZRANB1 (BioGRID) [PMID 35944360]; ZRANB2 (BioGRID) [PMID 32807901]; ZW10 (BioGRID) [PMID 32807901].